# Perfluorononanoic acid

Organism: Homo sapiens
Source: DSigDB
Evidence: ChEMBL activity

Targets (1):
- THRB (thyroid hormone receptor beta): Potency 125892.0 nM
